T cell, Large Intestine, Colorectal Cancer
Mus musculus, CellMarker 2.0

Cell Ontology: CL:0000084
Papers: Targeting T regulatory cells: Their role in colorectal carcinoma progression and current clinical trials. Pharmacological research 2022 (PMID 35358681)
Tissue: Large Intestine
Condition: Colorectal Cancer

Marker genes (3):
- Cd3e (CD3 antigen, epsilon polypeptide): reported as CD3; review (PMID 35358681)
- CD45RO: review (PMID 35358681)
- Il7r (interleukin 7 receptor): reported as CD127; review (PMID 35358681)
